Gene list: DAZ2
Species: Homo sapiens
Database: Harmonizome dataset Pathway Commons Protein-Protein Interactions
Description: deleted in azoospermia 2. This gene is a member of the DAZ gene family and is a candidate for the human Y-chromosomal azoospermia factor (AZF). Its expression is restricted to premeiotic germ cells, particularly in spermatogonia. It encodes an RNA-binding protein that is important for spermatogenesis. Four copies of this gene are found on chromosome Y within palindromic duplications; one pair of genes is part of the P2 palindrome and the second pair is part of the P1 palindrome. Each gene contains a 2.4 kb repeat including a 72-bp exon, called the DAZ repeat; the number of DAZ repeats is variable and there are several variations in the sequence of the DAZ repeat. Each copy of the gene also contains a 10.8 kb region that may be amplified; this region includes five exons that encode an RNA recognition motif (RRM) domain. This gene contains one copy of the 10.8 kb repeat. Alternative splicing results in multiple transcript variants encoding different isoforms. [provided by RefSeq, Jul 2008] (NCBI Entrez Gene Database, 57055)
Link: http://www.ncbi.nlm.nih.gov/gene/57055
Set type: interacting protein
Association: protein-protein associations from low-throughput or high-throughput protein-protein interaction data
Measurement: association by data aggregation

Genes (1):
- UBC (ubiquitin C)
